GO term: guanine phosphoribosyltransferase activity
Species: Rattus norvegicus
Database: Gene Ontology annotations
Description: Catalysis of the reaction: GMP + diphosphate = guanine + 5-phospho-alpha-D-ribose 1-diphosphate.
Identifier: GO:0052657
Parent terms: is a purine phosphoribosyltransferase activity
Aspect: molecular function
Evidence codes: IEA electronic annotation; ISO sequence orthology; ISS sequence or structural similarity

Genes annotated directly (1):
- Hprt1 (hypoxanthine phosphoribosyltransferase 1): enables, ISS; IEA; ISO
